# ZFP2 (ZFP2 zinc finger protein)

Organism: Homo sapiens
Source: ChEA3 tissue library, lung
Content: genes co-expressed with the factor in samples of this tissue

Co-expressed genes (300):
RPL21P2, ZSCAN10, ZNF501, RPS4XP2, FGD5P1, RP11-490K7.1, RP11-400K9.1, RP11-377K22.2, MRPS18BP2, TRBJ2-7, THUMPD3P1, RP11-254A17.1, MTND4P25, BRDTP1, FANCD2OS, GSTM5P1, KRT8P27, ANKK1, BTBD7P2, RP11-423E7.1, RP11-432M8.4, OR4D8P, RPL21P11, FRG1EP, RP1-69B13.2,
RP6-99M1.1, MTND2P19, RP4-592A1.2, RPL14P3, TRAJ35, EIF4A1P4, ZSCAN5B, RP11-163O19.16, SCML2P1, AC007016.3, C10orf71, SRPK2P1, RP11-284B18.3, RPL7AP3, PDK3, RP11-366L18.1, CH17-60O17.11, IGHVII-44-2D, RPL32P26, RP11-568G20.2, RP11-40H19.1, RP11-558O12.1, OR1X1P, NPM1P45, PGGT1BP1,
RPL31P1, RP11-19G24.1, AC012671.2, ATP5MGP7, OR4K16P, RPL34P29, ZNF840P, GS1-388B5.3, RP11-113D6.3, MTCO3P27, PEBP1P1, AC083855.5, LAPTM4BP2, TOMM22P1, RP11-319C21.1, OR7E100P, CYP4F9P, SDR42E2, TCAF2P1, RP11-114H24.4, RP11-669B18.1, OR2J4P, CTB-70D19.1, EIF4A1P3, RP3-340H11.2,
RP11-883G10.1, RP1-128O3.6, ATP1B3P1, RP11-16F15.2, AC007389.2, CTC-830E23.1, TRBJ2-6, SLC7A15P, RP1-276J11.2, MS4A13, RP11-104C4.6, OR5M2P, RP11-1O7.1, C1orf146, RPS20P1, RPS12P5, RP11-927P21.7, AC107081.1, RP11-290D2.5, RP4-756H11.5, OR55B1P, RP3-399J4.2, RP11-52B19.1, TOMM20P4, MFAP1P1,
HMGN2P21, LSM6P2, GRAMD4P4, RPS3AP2, HNRNPA1P30, MTND2P18, RPL5P26, RPL31P58, RP11-388M20.7, HNRNPA1P45, RP11-430H12.2, RP5-827C21.1, SLC25A51P2, RP11-531F16.3, UBE2V2P1, PRR23C, RPS3AP30, CTA-326K9.1, HMGB3P5, RP11-227H15.7, KANSL2, TMIGD2, OR51N1P, BEST2, RP11-183G22.1,
OR7E10P, OR51K1P, CCT4P1, AC104651.3, OR51F2, RPL9P2, RP11-440E5.1, RPL12P19, SNX18P2, RPL31P7, RPL12P37, RP11-328C8.2, RP11-220I1.4, ZNF606, MADCAM1, RPL21P12, NXF4, RP11-366M4.17, RP11-848D3.4, RPL10P1, TRAJ32, ZNF879, RPS27P29, RP11-463H24.1, RPS10P3,
OCM2, AC007279.2, AC007347.1, RPS26P31, HNRNPA1P37, HSPD1P16, RPL17P50, RPL12P13, GAPDHP38, C16orf82, RP11-606M12.1, GAPDHP24, ARL2BPP6, GS1-165B14.2, RPS2P24, OR6C71P, RPSAP43, HNRNPCP10, AC139085.2, RP11-439A17.5, EPGN, TMSB4XP1, OR7E8P, GAPDHP21, PMCHL1,
C2orf78, RP11-50D9.1, SPACA7, ZNF454, RP11-336N8.3, HMGB1P13, RP11-529A4.9, RP11-321C24.4, PLSCR5, RPL21P18, RPL21P17, OR7E117P, AL691477.1, INGX, RPL7L1P10, NPM1P35, AC005351.1, AC013404.1, TRAJ47, KRT43P, ZNF16, ZP4, RPL7AP73, ENSAP2, ASIC4,
CDY22P, RP11-420K14.2, RP11-452J6.2, HSPA8P9, RPL23AP74, NDUFB4P3, MTRNR2L2, ARF4P3, RPL7P23, RP11-963H1.1, RPL31P35, RP11-522B15.1, RP11-146N23.1, SAXO5, ZNF679, AC008914.1, AC091654.7, NECTIN4-AS1, AC005086.2, SPATA3, CEP57L1, RP11-275F13.3, HYAL6P, CCDC59, PRAMEF4,
EEF1E1-BLOC1S5, EEF1DP3, CLCNKB, TRBJ2-5, RP1-102E24.1, CTD-2301A4.1, CTD-2184D3.1, NXF5, AL356585.1, AL356585.2, RP11-197P3.1, EBI3, PRSS40A, RP11-700P18.1, RP11-572P18.1, RPS2P4, ADAD1, RPL17P33, RP11-147I11.1, CH17-270A2.2, APOC4, TRAJ27, RP11-284L19.1, RPL36P20, AP000866.1,
RP11-810D13.1, RP11-27G13.5, RPL18AP7, AC006445.1, MED20, OR4C2P, AFM, RP11-44N17.1, OR10Y1P, RP11-66N5.2, AGXT, RP11-1059L18.1, RP11-107P7.6, AC098614.1, RPL21P28, PES1P2, HSBP1L1, CLEC18A, RPL10P15, RBM22P5, RP11-390K5.1, AC004824.1, AC004824.2, RP11-536C10.26, RP11-355B11.1,
EIF3FP3, RP11-436J20.1, RPL23AP65, AADACL3, SPMIP11, SNRPCP14, RPL7AP4, EXOC5P1, RP11-626K17.2, RP11-643G16.3, H2AC19, OPN1LW, C19orf18, MT1P1, RP11-478C6.2, RPS27P20, OR51H2P, IFITM8P, RP11-760D2.12, RP11-281J9.1, CALN1, RPS3AP9, RPS14P8, RPL27AP5, RP11-708L7.7
